Organism: Drosophila melanogaster
Source: Gene Ontology annotations
Aspect: molecular function
Evidence codes: IEA electronic annotation

Genes annotated directly (1):
- MFS9 (Major Facilitator Superfamily Transporter 9): enables, IEA

GO term: sialic acid:proton symporter activity
Enables the transfer of a solute or solutes from one side of a membrane to the other according to the reaction: sialate(out) + H+(out) = sialate(in) + H+(in).
Identifier: GO:0015538
Synonyms: sialic acid:hydrogen symporter activity
Parent terms: is a sialic acid transmembrane transporter activity; is a solute:proton symporter activity
